Organism: Homo sapiens
Source: Enrichr library Virus-Host PPI P-HIPSTer 2020
Set type: human proteins that interact, or are predicted to interact, with a virus or viral protein
Resource: http://phipster.org/

Genes (10):
- SUMO2 (small ubiquitin like modifier 2)
- YWHAE (tyrosine 3-monooxygenase/tryptophan 5-monooxygenase activation protein epsilon)
- UBD (ubiquitin like modifier D)
- MAVS (mitochondrial antiviral signaling protein)
- TP53 (tumor protein p53)
- B2M (beta-2-microglobulin)
- GRB2 (growth factor receptor bound protein 2)
- TICAM1 (TIR domain containing adaptor molecule 1)
- STAT1 (signal transducer and activator of transcription 1)
- STAT3 (signal transducer and activator of transcription 3)

Gene list: Hepacivirus C NS5B RNA-dependent RNA polymerase
